Organism: Homo sapiens
Source: miEAA, miRTarBase mature

microRNAs (28):
- hsa-miR-106b-5p
- hsa-miR-1273h-5p
- hsa-miR-128-3p
- hsa-miR-149-3p
- hsa-miR-25-5p
- hsa-miR-30b-3p
- hsa-miR-3174
- hsa-miR-3192-5p
- hsa-miR-335-5p
- hsa-miR-3689a-3p
- hsa-miR-3689b-3p
- hsa-miR-3689c
- hsa-miR-377-5p
- hsa-miR-455-3p
- hsa-miR-4728-5p
- hsa-miR-4785
- hsa-miR-490-3p
- hsa-miR-6086
- hsa-miR-6499-3p
- hsa-miR-6516-5p
- hsa-miR-658
- hsa-miR-6779-5p
- hsa-miR-6780a-5p
- hsa-miR-6785-5p
- hsa-miR-6799-5p
- hsa-miR-6883-5p
- hsa-miR-7106-5p
- hsa-miR-7851-3p

microRNA set: TNNI1
